Set: Classical PTC
Species: Homo sapiens
Database: Enrichr library Enrichr Users Contributed Lists 2020
Set type: gene lists contributed by users
Resource: https://maayanlab.cloud/Enrichr

Genes (286):
ABCC3, ABTB2, ADAMTS9, ADORA1, AGR2, AHNAK2, AHR, ALDH1A3, ALDH3B1, ALOX15B, ALOX5, AMIGO2, ANXA1, ARHGAP36, B3GNT3, B3GNT7, BCL2L1, BEAN1, BHLHE40, BID, C2CD4A, CAMK2N1, CBLN1, CCL2, CD109,
CD55, CDC42EP1, CDC42EP3, CDH11, CDH3, CDH6, CDKN2A, CDKN2B, CEACAM1, CEACAM5, CEACAM6, CEACAM7, CFI, CHI3L1, CHST2, CITED1, CKLF, CLDN1, CLDN10, CLEC4A, CMTM3, COL13A1, COL8A1, COL8A2, COMP,
CORO1C, CRLF1, CST6, CTSC, CTSH, CTXN1, CXCL14, CXCL16, CYP1B1, DCSTAMP, DLC1, DPP4, DPY19L1, DPYSL3, DRAM1, DTX4, DUSP4, ECM1, EFHD2, ELF3, ELOVL6, EMILIN2, ENDOD1, ENTPD1, EPHB3,
EPS8, ETHE1, ETV4, ETV5, EVA1A, F5, FAM20A, FAM47E, FAM47E-STBD1, FAXC, FGF1, FHOD1, FN1, FNDC4, FRMD5, GABBR2, GABRB2, GALE, GALNT7, GAP43, GDF15, GGCT, GJB3, GLT1D1, GOLT1A,
GRB7, HEY2, HIP1, HMGA2, HPGDS, HPSE, HRH1, HRK, IER5L, IGF2BP2, IGFBP6, IGFL2, IGFL3, IGFL4, IGSF1, IGSF3, IL1RAP, IL1RN, IL33R, IRAK2, ITGA2, ITGA3, ITGB4, KCNJ2, KCNN4,
KCNQ3, KDELR3, KISS1R, KLHDC8A, KLK7, KRT15, KRT17, KRT19, KRT80, LAMB3, LAMC2, LAMP5, LCN2, LDLR, LEMD1, LGALS1, LGALS3, LIPH, LOX, LPAR5, LPL, LRG1, LRP4, LRRK2, LTBP1,
LY6E, MACC1, MACROD2, MAMLD1, MAP2, MAP3K6, MARCO, MDK, MECOM, MET, MFGE8, MGAT3, MICAL2, MMP16, MMP7, MPZL2, MRC2, MUC1, MVP, MYO1G, NAPSA, NFE2L3, NGEF, NHSL2, NKAIN4,
NOD1, NOX4, NPC1, NRCAM, OGFRL1, PCDHB2, PCSK1N, PDE5A, PDLIM4, PDZK1IP1, PELI1, PGM2L1, PHLDA3, PLAU, PLAUR, PLP2, PMAIP1, PRICKLE1, PROS1, PRR15, PRSS1, PRSS2, PRSS23, PRSS3, PRSS3P2,
PSD3, PSG1, PSG3, PSG4, PSG6, PSG7, PSG8, PSG9, PTGS2, PTP4A3, PTPRE, QPCT, RAB27A, RAB27B, RAB7B, RUNX2, RXRG, RYR1, S100A11, S100A2, S100A6, S100B, SAMD4A, SCEL, SCN1B,
SDC3, SDC4, SDK1, SEL1L2, SERINC2, SERPINA1, SFN, SFTPB, SHC3, SHROOM4, SIGLEC15, SIPA1L2, SLC27A6, SLC34A2, SLPI, SOX4, SPINT1, SPOCK1, SPOCK2, SREBF1, ST6GALNAC5, STAC, STK32A, SUSD1, SYT12,
SYTL1, SYTL5, TACSTD2, TBC1D2, TENM1, TGFA, TIAM1, TIMP1, TMEM117, TMEM163, TMEM79, TMPRSS4, TMT1B, TNFRSF10A, TNFRSF10B, TNFRSF10C, TNFRSF10D, TNFRSF21, TNIK, TREM1, TREM2, TRIM29, TRIM36, TRIM47, TUSC3,
ULBP1, ULBP2, ULBP3, UNC5CL, UPP1, VASN, XKRX, XPR1, ZCCHC12, ZCCHC18, ZMAT3
